GOBP_POSITIVE_REGULATION_OF_GLUCOSE_METABOLIC_PROCESS
Mus musculus, MSigDB 2026.2.Mm, GO biological process

positive regulation of glucose metabolic process

Exact source: GO:0010907

Members (72):
Adcy10, Adra1b, Akt1, Akt2, Arpp19, C1qtnf2, Cd36, Creb1, Cry1, Ctdspl2, Ddb1, Dgat2, Dyrk2, Epm2aip1, Esrrb, Foxo1, Gcg, Gck, Gpld1, Gpt, Hif1a, Hmgb1, Hnf4a, Igf1, Igf2,
Ins1, Ins2, Insr, Irs1, Irs2, Kat2a, Kat2b, Mup1, Mup11, Mup2, Mup3, Mup4, Mup5, Nnmt, Oprm1, Pfkfb1, Phka1, Phkb, Phkg2, Pmaip1, Ppara, Ppargc1a, Ppp1ca, Ppp1r3b, Ppp1r3e,
Ppp1r3g, Ppp4r3a, Ppp4r3b, Prkaca, Prkag1, Prkag2, Prkag3, Pth, Ptpn2, Rgn, Sirt1, Sirt6, Sirt7, Slc25a12, Slc45a3, Sorbs1, Src, Stk11, Supt20, Tcf7l2, Tox4, Wdr5
